# amphetamine

Organism: Homo sapiens
Source: Harmonizome dataset GeneRIF Biological Term Annotations
Set type: biological term
Association: gene-biological term associations from literature-supported statements describing functions of genes
Measurement: association by literature curation

Genes (8):
CAMK2G, CAMK2A, OPRM1, SLC6A2, STX1A, BDNF, SLC1A1, SLC6A3
